HAND2 (heart and neural crest derivatives expressed 2)
Homo sapiens, ChEA3 tissue library, hematopoietic

Content: genes co-expressed with the factor in samples of this tissue

Co-expressed genes (300):
STMN2, RGS5, PHYHIPL, ELAVL4, NRCAM, MARCHF11, PHOX2A, MYCN, MAP2, FAM163B, MAB21L1, SLC18A3, CNTFR, VIP, HMX1, DDC, MAB21L2, FAM167A, CH17-140K24.5, NEFL, TBX3, TRIM67, CLVS2, TAGLN3, HOXC5,
SNAP91, TFAP2B, GPR50, GAP43, TLX2, SHC3, HRH3, INA, PRPH, TH, NEFM, CPLX2, ODAM, ADAMTS19, L1CAM, PCDHA8, SYNPO2, SCG2, PHF21B, ST8SIA2, TPBGL, LGR5, PTN, CHGA, ADAMTS9,
NSG2, KIF5C, CDK5R2, PCDHB6, GNAO1, CHRM2, CHST8, PRSS12, NMNAT2, TBX2, SYN2, MEX3A, CELF3, PLPPR5, PCDHB4, INSM2, SFRP1, UNC5B, DPYSL4, SLITRK6, HOXC8, GRIA2, IGSF9B, RP11-415I12.2, FABP6,
SCRT2, MTUS1, SRRM3, PHOX2B, TUB, HOXC4, DOK4, INSRR, FAIM2, PCDHA12, VGF, AC009336.19, RTL5, RIMBP2, CNTN2, SCGN, KIF21A, NKAIN1, NACAD, DQX1, HOXD4, RIMS4, HOXD9, CEND1, SNAP25,
PLPPR4, PDZD4, TCEAL7, CACNG7, ASCL1, ANK2, SCRT1, GAL3ST3, RBFOX2, PCDHA11, SLC6A15, MLLT11, KLHL13, KIF26B, UCHL1, AC009014.3, CCND1, XKR7, C14orf132, TWIST1, RP11-656G20.1, MAP1B, UNC5C, FEV, DKK1,
SYT4, KCNC1, B4GALNT1, RET, PFN2, CHRNB2, TMEM151B, CBLN1, IGFBPL1, JPH4, RASL11B, LRRTM1, ADAM23, ATP1A3, PCDHA2, HOXD8, TUBB2B, VAX2, TBX20, PCDHAC2, RAI2, GRIN1, FAM222A, EML5, OR5AO1P,
TMEM198, LRRC4B, SPATS1, OLFM2, CRMP1, HOXD3, NES, PDIA2, KCNJ8, DGKI, GREM1, MARK1, KIAA0408, CRABP2, SCG5, ACTL6B, MACROH2A2, POPDC3, IL13RA2, COL22A1, ISL1, TRIO, GPRIN1, HR, ABCD2,
DPT, DCX, GATA3, PRSS3, CSRNP3, EDNRA, CACNG4, GULP1, IGFBP5, CNTN1, XPR1, PCDHGC4, CAMSAP2, HCN2, UNC5A, PCDHGC3, SCARF2, ALCAM, TCAF1, TRIL, NCAM1, RP11-359E7.3, NCS1, CEP44, DCHS1,
RGS4, CDH24, ELAVL3, RNF112, SEZ6L2, TEAD1, FERMT2, ATP2B3, PCDHA14, PTPRN, SMAD9, KCTD16, ZNF536, RP3-403A15.5, KCNQ2, PCDHB10, CPE, ARHGEF25, C1QL4, GNG4, KIF26A, CHRNA3, DAB2IP, FDCSP, MSANTD3-TMEFF1,
TAFA5, KIF3C, CCDC89, CCDC3, ANTXR1, B4GALNT4, BCHE, ESRRG, NPY2R, KRTAP5-2, NYAP1, SYT1, FAM163A, MYO1B, TUBB3, GAL, MXRA7, TBX22, VANGL2, CAMKV, STOX2, MTCL3, KCTD12, SLC7A2, GALNT13,
DDR2, RTN1, RP11-746P2.3, HEY1, SEMA6D, RP11-834C11.12, RBP1, ADGRL1, TRAM1L1, ADAM22, PRELID1P2, PRIMA1, YWHAQ, HPCAL4, GDAP1L1, CTXN2, ABCA3, GFRA2, DBN1, PCDHA1, RP11-703I16.2, RP11-178C3.8, SCG3, PTMS, TMEM108,
HSPA12A, ELOVL4, RAB3A, HS3ST5, ENO1P2, ENAH, ENPP2, WI2-2221J1.1, HMGCLL1, CADM1, NSG1, OGDHL, SOX11, PGAP1, TTBK1, SEZ6L, NETO2, AC023274.6, MAP6, DPYSL5, TMEM178B, TM4SF4, CXXC4, BDKRB2, CRYGC
